# SARS-CoV perturbation; 269 Down Genes from GEN3VA; Human Vero E6 cells; Accession: GSE30589 Platform: GPL570 Entry 6

Organism: Homo sapiens
Source: Enrichr library COVID-19 Related Gene Sets 2021
Set type: gene sets from coronavirus studies: infection signatures, host interactors and screen hits
Resource: https://maayanlab.cloud/covid19/

Genes (246):
AADAT, ABTB3, ACADM, ACOT13, ANKRD13A, ANLN, ANXA2R, ANXA3, ASF1B, ATAD2, ATP6V0B, BCHE, BDNF, BORA, BUB1B, CCL2, CCNA2, CCNF, CD46, CD47, CDC6, CDC7, CDCA2, CDCA3, CDCA7,
CDCA8, CDH6, CDK1, CEMIP, CENPC, CENPE, CENPL, CEP192, CEP76, CHRDL1, CHSY3, CHTF18, CINP, CKAP2L, COL11A1, COLEC12, CORO1C, COX7A2, CRADD, CRELD2, CRIP1, CRIP2, CRYAB, CSE1L, CSRP1,
CTSL, DAD1, DCD, DEK, DENND5A, DEPDC1, DEPDC7, DHRS13, DIAPH3, DNER, DPH2, DSPP, DTL, EIF2S3, ELMOD1, EPB41L3, EPCAM, EXT1, FAM216A, FANCG, FANCI, FBXO5, FST, FUS, GABPB1,
GALNT18, GBP2, GINS1, GLCE, GLDC, GLIPR1, GLMN, GMNN, GNB4, GPR15, GXYLT2, HABP2, HAT1, HDAC2, HTR1B, HYOU1, IL1R1, ITGAV, KBTBD8, KDSR, KIF14, KIF18A, KIF18B, KIF2C, KISS1,
KLK5, KPNA2, KRT20, KRTAP1-5, L3HYPDH, LBH, LGR5, LRP11, LRRC3B, LRRN4, LRRN4CL, MAD2L1, MAGOHB, MATCAP2, MCC, MCM5, MCM6, ME2, MED10, MELK, METTL25, MITD1, MMGT1, MMP9, MOSPD1,
MPND, MT1H, MT2A, MTFR2, MYOM2, NCAPH, NDC80, NDUFA13, NECAP1, NEDD1, NEIL3, NETO2, NEURL1B, NGF, NIPSNAP3A, NR1D2, NTF3, NTSR1, NUP155, NUP85, NUSAP1, NXPH1, OCIAD2, OLFM4, OTX2,
PBK, PCDH9, PCNA, PCYOX1L, PDGFD, PHYHIPL, PLAUR, PLCB1, PLOD2, POLE2, PPIC, PPP1R14D, PPP3CB, PRDM12, PRDX5, PRPS1, PRR16, PSMB8, PSMB9, PTPRD, RBM24, REEP1, REEP6, RND1, RND3,
ROBO1, RPIA, RRM1, RRM2, RRP9, RWDD4, SACK1D, SDC4, SDF2L1, SERPINB7, SERPINE1, SF3A2, SH3BGRL2, SHISA2, SLAIN1, SLC35G2, SMAD9, SPC25, SPDL1, SRSF1, SRSF2, SRSF6, STATH, STEAP1, SUSD5,
SYT13, TAGLN, TBC1D19, TENM2, TEX30, TGFBI, TGM4, TIMM10, TIMM9, TK1, TM4SF4, TMA7, TMEM109, TMEM169, TMEM200A, TMEM39B, TMEM47, TOP2A, TROAP, TSPAN13, TSPAN8, TXNDC16, UAP1, UBE2L6, UBE2S,
UHMK1, UNG, UPP1, USP1, USP43, VEGFC, VRK1, WFDC3, YIF1A, YIPF3, YIPF6, ZBED8, ZCCHC12, ZDHHC15, ZMPSTE24, ZNF337, ZNF385B, ZNRF3, ZNRF4, ZW10, ZWINT

Study: GSE30589
